Organism: Homo sapiens
Source: Harmonizome dataset NURSA Protein Complexes
Set type: protein complex
Association: protein-protein complex associations by identification of protein in complex recovered using IP-MS
Measurement: protein complex by immuno-precipitation followed by mass spectrometry

Genes (169):
ZIK1 TRIP13 POLR1E NDRG1 EEF1A2 DDA1 TPX2 HDAC1 PCBP3 HSP90AA1 MAD1L1 HSPA6 CHD8 HSPB1 TUBA3E GAR1 CKAP5 GPKOW TUBB6 SKIC2 ALYREF NUDC MKI67 NAT10 HNRNPH1
RACGAP1 PHF8 HSD17B4 GTF2I RBM26 U2AF1 HLTF COPRS SNRPB2 HNRNPU POLR2H CIRBP DSP GTF3C1 RUVBL1 POLR1B DDX21 PCBP1 ANXA2 YWHAE RPRD2 PCMTD1 S100A9 CNOT1 TUBB
FHL3 RIOK1 CUL4A GTSE1 DDX46 HCFC1 FN1 PTBP1 SFPQ TPR TRIM28 PARP1 RFC2 SHLD2 C4B TRIM21 DCAF1 EHD2 HSPA5 TMTC4 CDYL PCBP2 TUBB7P EEF1A1 UBA1
RFC5 UBR5 RUVBL2 HNRNPF SETD1A ETS1 HSP90AB1 ARF6 HNRNPK DIAPH3 MCTP2 DNM2 POLR1G DDX52 LRRC1 NONO LATS2 GEMIN5 ETNK2 DDX39A DDX5 PLEC WDR77 ADAMTS12 P2RX3
UBA52 PDE7A WRNIP1 CLNS1A FEN1 MSH2 MATR3 CCT4 HSPA2 GATAD2B KIF23 ACAA1 RFC1 XPO1 CCT7 MSH6 NOLC1 TUBB4B TUBA1C ZFC3H1 PRMT5 CCT8 ECT2 NUMA1 RBM39
KIF5C HSPA1B TUBB2A H2AC7 PRPF40A CCT6A SNRPN HNRNPUL1 TCOF1 MYH9 IQGAP1 CALML4 DCD DIDO1 LMNA API5 PSME3 EHMT1 ACTG2 TOP2A DDIT4 EIF4A2 RBM25 DDB1 EIF4A3
C14orf93 TOP2B HSPA1L ATM MTA2 WIZ NELFB RIF1 H4C1 SCAF8 RAVER1 DHX15 ZNF148 COPZ1 MYBL2 GTF2IRD2B CCAR2 S100A7 HSPA8

Gene list: BL7513 (ORC1L)
